Organism: Homo sapiens
Source: MSigDB 2026.2.Hs, GO biological process

Members (64):
- AKR1C3 (aldo-keto reductase family 1 member C3)
- ANGPT1 (angiopoietin 1)
- BMPR2 (bone morphogenetic protein receptor type 2)
- CCL2 (C-C motif chemokine ligand 2)
- CD160 (CD160 molecule)
- CD40 (CD40 molecule)
- CD40LG (CD40 ligand)
- CDH5 (cadherin 5)
- COL4A3 (collagen type IV alpha 3 chain)
- DAB2IP (DAB2 interacting protein)
- ECSCR (endothelial cell surface expressed chemotaxis and apoptosis regulator)
- F3 (coagulation factor III, tissue factor)
- FASLG (Fas ligand)
- FGA (fibrinogen alpha chain)
- FGB (fibrinogen beta chain)
- FGG (fibrinogen gamma chain)
- GAS6 (growth arrest specific 6)
- GATA2 (GATA binding protein 2)
- GATA3 (GATA binding protein 3)
- GPER1 (G protein-coupled estrogen receptor 1)
- HIPK1 (homeodomain interacting protein kinase 1)
- HLA-G (major histocompatibility complex, class I, G)
- ICAM1 (intercellular adhesion molecule 1)
- IL10 (interleukin 10)
- IL13 (interleukin 13)
- IL4 (interleukin 4)
- ITGA4 (integrin subunit alpha 4)
- ITGB3 (integrin subunit beta 3)
- KDR (kinase insert domain receptor)
- KRIT1 (KRIT1 ankyrin repeat containing)
- MAPK7 (mitogen-activated protein kinase 7)
- MIR101-1 (microRNA 101-1)
- MIR125A (microRNA 125a)
- MIR126 (microRNA 126)
- MIR132 (microRNA 132)
- MIR15A (microRNA 15a)
- MIR24-1 (microRNA 24-1)
- MIR30B (microRNA 30b)
- MIR30E (microRNA 30e)
- MIR375 (microRNA 375)
- MIR495 (microRNA 495)
- MIR590 (microRNA 590)
- NFE2L2 (NFE2 like bZIP transcription factor 2)
- NGFR (nerve growth factor receptor)
- PAK4 (p21 (RAC1) activated kinase 4)
- PDCD4 (programmed cell death 4)
- PDPK1 (3-phosphoinositide dependent protein kinase 1)
- PLCG1 (phospholipase C gamma 1)
- PRKCI (protein kinase C iota)
- PTPN1 (protein tyrosine phosphatase non-receptor type 1)
- RAMP2 (receptor activity modifying protein 2)
- RGCC (regulator of cell cycle)
- SCG2 (secretogranin II)
- SEMA5A (semaphorin 5A)
- SERPINE1 (serpin family E member 1)
- TEK (TEK receptor tyrosine kinase)
- TERT (telomerase reverse transcriptase)
- TGFB1 (transforming growth factor beta 1)
- THBS1 (thrombospondin 1)
- TMEM215 (transmembrane protein 215)
- TNF (tumor necrosis factor)
- TNFAIP3 (TNF alpha induced protein 3)
- TNIP2 (TNFAIP3 interacting protein 2)
- XBP1 (X-box binding protein 1)

Gene list: GOBP_ENDOTHELIAL_CELL_APOPTOTIC_PROCESS
endothelial cell apoptotic process
Exact source: GO:0072577
